Organism: Xenopus tropicalis
Source: Gene Ontology annotations
Aspect: biological process
Evidence codes: IBA biological aspect of ancestor

Genes annotated directly (1):
- nes (nestin): involved in, IBA

GO term: positive regulation of intermediate filament depolymerization
Any process that activates or increases the frequency, rate or extent of intermediate filament depolymerization.
Identifier: GO:0030844
Synonyms: up regulation of intermediate filament depolymerization; up-regulation of intermediate filament depolymerization; upregulation of intermediate filament depolymerization
Parent terms: is a regulation of intermediate filament depolymerization; is a positive regulation of cytoskeleton organization; is a positive regulation of protein depolymerization
Regulates: positively regulates intermediate filament depolymerization
